purine nucleoside binding
Canis lupus familiaris, Gene Ontology annotations

Binding to a purine nucleoside, a compound consisting of a purine base linked either to ribose or deoxyribose.

Identifier: GO:0001883
Parent terms: is a nucleoside binding
Aspect: molecular function
Evidence codes: IEA electronic annotation

Genes annotated directly (1):
- OARD1 (O-acyl-ADP-ribose deacylase 1): enables, IEA
